Organism: Xenopus laevis
Source: Gene Ontology annotations
Aspect: biological process
Evidence codes: ISS sequence or structural similarity

Genes annotated directly (1):
- gtf2b.L (general transcription factor 2B L homeolog): acts upstream of or within, ISS

GO term: RNA polymerase II core complex assembly
The aggregation, arrangement and bonding together of a set of components to form the eukaryotic RNA polymerase II core complex.
Identifier: GO:1990114
Synonyms: DNA-directed RNA polymerase II, core complex assembly
Parent terms: is a protein-containing complex assembly
